Organism: Schizosaccharomyces pombe
Source: PomBase single-locus phenotype annotations

Genes whose perturbation gives this phenotype (1):
- mad2 (mitotic spindle checkpoint protein Mad2): mad2delta (deletion, Other) PMID:19736319

Phenotype: decreased septation initiation network signaling during anaphase B
A cellular process phenotype observed in the vegetative growth phase of the life cycle in which septation initiation network signaling occurs to a lower extent than normal during anaphase B of the mitotic cell cycle.
Identifier: FYPO:0007581
Synonyms: decreased septation initiation network signaling during mitotic anaphase B; decreased septation initiation network signalling during anaphase B; decreased septation initiation signaling during anaphase B; decreased SIN signaling during anaphase B; reduced septation initiation network signaling during anaphase B
Parent terms: is a abnormal septation initiation network signaling
